Compounds and their targets, Probes & Drugs
Organism: Homo sapiens
Each line gives the genes, then the name.

GPR65 (cellular pActivity 5.11) -> BTB09089
GPR68 (agonist; biochemical pActivity 5.89) -> Pomc (141-162)
GPR68 (agonist; biochemical pActivity 5.98) -> CARTPT (76-96)
GPR68 (agonist; biochemical pActivity 6.42) -> OSTN (115-133)
GPR83 (agonist; biochemical pActivity 8.85) -> PEN
GPR83 (biochemical pActivity 8.01); GPR84 (cellular pActivity 7.83) -> TUG-2208
GPR83 (biochemical pActivity 9.61); GPR84 (agonist; cellular pActivity 9.13) -> LY237
GPR84 (agonist; biochemical pActivity 4.5) -> alpha-Hydroxydecanoic acid
GPR84 (agonist; biochemical pActivity 4.9; cellular pActivity 5.49) -> PD048981
GPR84 (agonist; biochemical pActivity 5.0; cellular pActivity 4.89); FFAR1 (cellular pActivity 5.17) -> PD049886
GPR84 (agonist; biochemical pActivity 5.1; cellular pActivity 5.58) -> undecanoic acid
GPR84 (agonist; biochemical pActivity 7.0; cellular pActivity 6.7) -> GTPL5846
GPR84 (agonist; biochemical pActivity 7.66; cellular pActivity 6.86); GPR83 (biochemical pActivity 8.46) -> ZQ-16
GPR84 (agonist; biochemical pActivity 7.91; cellular pActivity 6.28) -> DL-175
GPR84 (agonist; biochemical pActivity 8.4; cellular pActivity 8.41) -> PSB-1584
GPR84 (agonist; biochemical pActivity 8.7; cellular pActivity 7.8) -> PSB-17365
GPR84 (agonist; cellular pActivity 5.39) -> PD052101
GPR84 (agonist; cellular pActivity 8.04) -> PSB-16434
GPR84 (antagonist; biochemical pActivity 4.77) -> PBI-4547
GPR84 (antagonist; biochemical pActivity 7.38) -> GPR84 antagonist 42E2
GPR84 (antagonist; drug target); FFAR1 (agonist; drug target) -> setogepram
GPR84 (biased agonist; biochemical pActivity 10.74; cellular pActivity 10.73) -> OX04529
GPR84 (biochemical pActivity 11.0; cellular pActivity 6.58) -> GPR84 antagonist 8
GPR84 (biochemical pActivity 4.15; cellular pActivity 4.28) -> Nonanoic acid
GPR84 (biochemical pActivity 6.61; cellular pActivity 5.36) -> PD133335
GPR84 (biochemical pActivity 7.68) -> PD234207
GPR84 (biochemical pActivity 7.93) -> GPR84 antagonist 1
GPR84 (biochemical pActivity 8.28) -> GPR84 antagonist 3
GPR84 (cellular pActivity 11.0) -> GLPG-1205
GPR84 (cellular pActivity 4.68) -> G12
GPR84 (cellular pActivity 4.81) -> PD133203
GPR84 (cellular pActivity 4.93) -> PD133201
GPR84 (cellular pActivity 5.14); FFAR1 (cellular pActivity 5.05) -> PD133199
GPR84 (cellular pActivity 5.41) -> PD011763
GPR84 (cellular pActivity 5.64) -> PD133202
GPR84 (cellular pActivity 5.71); PLA2G1B (inhibitor); PLA2G2A (inhibitor) -> N-Tridecanoic Acid
GPR84 (cellular pActivity 5.85) -> GPR84 antagonist 2
GPR84 (cellular pActivity 6.33); TLR4 (inhibitor) -> (R)-3-hydroxytetradecanoic acid
GPR84 (cellular pActivity 6.7) -> PSB-15160
GPR84 (cellular pActivity 6.74) -> GPR84 agonist-2
